age related macular degeneration 13
Homo sapiens, Rat Genome Database disease ontology annotations

An age related macular degeneration conferred by heterozygous mutation in the CFI gene on chromosome 4q25.

Identifier: DOID:0110025
Synonyms: ARMD13
Parent terms: is a age related macular degeneration
Evidence codes: IAGP association of genotype and phenotype

Genes annotated directly (1):
- CFI (complement factor I): IAGP from ClinVar; IAGP from ClinVar PMID:15917334; IAGP from ClinVar PMID:17576681; 7 more | susceptibility, IAGP from OMIM
